PMC7668098-pnas.2011884117.sd16.xlsx-GABA Conc Hu-down GREs Genes-Genename
Homo sapiens, Enrichr library Rummagene signatures

Study: PMC7668098
Set type: gene sets mined from supplementary tables of open-access papers
Resource: https://rummagene.com/

Labelled down (70):
ACP7, ADSS1, ARMH1, ARRDC2, ASB5, ATXN7L3B, BCL2L11, CA10, CECR2, COL11A1, COL14A1, COL5A2, CRIM1, CXXC5, DPF3, DUSP16, DYRK4, ECE1, ECRG4, ENPP2, GLT1D1, HNRNPA0, HPN, HS3ST1, ID4,
IFNE, IL12RB2, IL20RA, INF2, IRS2, KCNA1, KRT17, LAMA3, LAPTM4A, LRIG1, LRP4, LYRM4, MVB12B, NECAB1, NOD1, OAS3, OPALIN, OPLAH, PARP4, PDE9A, PLEKHG1, PLEKHH2, PMP2, PREX1, PTHLH,
PTPN3, PUDP, RASSF3, RGS22, RHOB, RNF38, RWDD4, RXFP1, SAMSN1, SCUBE1, SLFNL1, SMAD3, SMAD9, SPARC, ST18, SWAP70, TGM3, ZFHX3, ZNF354C, ZWINT
